abolished cell division prior to G0 entry
Schizosaccharomyces pombe, PomBase single-locus phenotype annotations

A cellular process phenotype in which a cell does not undergo the normal two rounds of cell division prior to entering quiescence (G0).

Identifier: FYPO:0001002
Synonyms: cell division prior to G0 entry abolished; loss of pre-quiescence cell divisions following nitrogen starvation
Parent terms: is a abnormal G1 to G0 transition

Genes whose perturbation gives this phenotype (3):
- vam6 (guanyl-nucleotide exchange factor Vam6): vam6-532 (fusion_or_chimera, Not assayed or wild type, cell growth assay) PMID:19366728
- vps11 (HOPs complex subunit Pep5/Vps11): vps11-319 (partial_amino_acid_deletion, Not assayed or wild type, cell growth assay) PMID:19366728
- ypt5 (GTPase Ypt5): ypt5-909 (amino_acid_mutation, Not assayed or wild type, cell growth assay) PMID:19366728
